positive regulation of monoatomic ion transmembrane transport
Rattus norvegicus, Gene Ontology annotations

Any process that activates or increases the frequency, rate or extent of the directed movement of ions from one side of a membrane to the other.

Identifier: GO:0034767
Synonyms: positive regulation of ion membrane transport; positive regulation of transmembrane ion transport; up regulation of transmembrane ion transport; up-regulation of transmembrane ion transport; upregulation of transmembrane ion transport
Parent terms: is a positive regulation of transmembrane transport; is a regulation of monoatomic ion transmembrane transport; is a positive regulation of monoatomic ion transport
Regulates: positively regulates monoatomic ion transmembrane transport
Child terms with annotated genes: positive regulation of ion transmembrane transporter activity (11); positive regulation of anion transmembrane transport (3); positive regulation of cation transmembrane transport (122)
Aspect: biological process
Evidence codes: IDA direct assay; IEA electronic annotation; ISO sequence orthology

Genes annotated directly (7):
- P2rx7 (purinergic receptor P2X 7): involved in, ISO
- Kcnc1 (potassium voltage-gated channel subfamily C member 1): involved in, IDA PMID:7472324
- Nherf1 (NHERF family PDZ scaffold protein 1): involved in, IDA PMID:16234233
- Nherf2 (NHERF family PDZ scaffold protein 2): involved in, IDA PMID:16234233
- Ptger4 (prostaglandin E receptor 4): involved in, IDA PMID:18684231
- Ptger2 (prostaglandin E receptor 2): involved in, IDA PMID:18684231
- Ano6 (anoctamin 6): involved in, IEA; ISO

Further genes annotated to more specific terms (124):
Heph Kcnj2 Cacnb2 Atp2a1 Ank3 Cd4 Aplnr Fxyd2 Trpc1 Fxyd4 Oga Stim1 Cd19 Plp1 Pla2g1b P2rx4 Cx3cl1 Kcnmb1 Wnk3 Chp1 Kcnh2 Fxyd7 Mir21 Nppa Wnk1
Ptgdr2 Arc Fxyd1 Cxcl10 P2rx5 Kcnc2 Drd1 Xcl1 Cav1 Ednra Gjc2 Cxcr3 Thy1 Stk39 Flna Nos1 Trdn Gimap5 Adrb2 Adcyap1r1 Mir1 Fxyd5 Sri Adrb1 Npsr1
Fhl1 P2rx1 Agtr1a Lhcgr Gpr39 Arf1 Rapgef3 Atpsckmt F2rl3 Atp1b1 Snca Kcne5 Slc26a4 Scn1b Abl1 Oprk1 Akap5 Kcnn4 Cemip Mir1a-1 Atp1b2 Dpp6 Ager Amigo1 G6pd
Cxcl9 Gper1 Rgs7 Akap7 Kcnq1 Fgf13 Slc26a6 Ifng Grin1 Fgf14 Fxyd6 Capn3 Casq1 Plcg1 Ms4a1 Bdkrb1 Tor2a Bmp4 Dbi Trpc3 Gsto1 Edn3 Cacnb3 Fxyd3 Cacna1c
Bax Kcnip2 P2ry6 F2r Kcne1 Wnk4 Atp1b3 Akap6 Bak1 Ntsr1 Ffar1 Ank2 Cacna1d Asph Il13 Slc26a9 Mir210 F2 Stimate Prss8 Grm6 Cxcl11 Lcn2 Pdpk1
